Organism: Gallus gallus
Source: Gene Ontology annotations
Aspect: molecular function
Evidence codes: IBA biological aspect of ancestor; IEA electronic annotation; ISS sequence or structural similarity

Genes annotated directly (3):
- ACO1 (aconitase 1, soluble): enables, IEA; IBA; ISS
- ACO2 (aconitase 2): enables, IEA
- IREB2 (iron responsive element binding protein 2): enables, IBA

GO term: aconitate hydratase activity
Catalysis of the reaction: citrate = isocitrate. The reaction occurs in two steps: (1) citrate = cis-aconitate + H2O, (2) cis-aconitate + H2O = isocitrate. This reaction is the interconversion of citrate and isocitrate via the labile, enzyme-bound intermediate cis-aconitate. Water is removed from one part of the citrate molecule and added back to a different atom to form isocitrate.
Identifier: GO:0003994
Synonyms: aconitase activity
Parent terms: is a hydro-lyase activity
